Kinase: MAP2K1 (mitogen-activated protein kinase kinase 1)
Organism: Homo sapiens
Source: KEA3, prePPI library
Content: binding partners predicted by PrePPI

Interacting proteins (1353):
ARHGEF38, ENO1, RAB18, KPNA6, NUS1, USH1G, NPLOC4, MAPKAPK5, RPS15, CAPZA2, RB1, CD28, CUL4A, ACTN1, SNRK, PXK, KIF1B, ROS1, CAP1, CDC42BPA, TNFSF11, ATP5F1B, HTATSF1, KIF1A, HECTD1,
ADA, LYST, UBE2I, PPARG, ATR, CDKL2, CDC37, ARHGEF37, ADAM10, SHROOM3, CELSR1, JUP, MELK, DOCK7, ARHGEF18, RAF1, GSK3A, SMAD2, MAPK7, PCBD2, PGR, NR3C1, CCL5, SMARCAD1, CLK2,
ULK3, NUDT3, JUN, TRAF2, PYGO2, EP300, CNN3, RALGAPA1, PARP1, GCLC, MALT1, GTF2F1, DIPK1A, NLK, DBNL, VDR, MAX, MYH3, DUSP7, RPS6KB1, USP9X, SRI, NTRK2, ITGA2, ESX1,
AAMP, SPRED3, MYLK, LMTK1, SPAG9, FLII, TEC, VEGFA, CDKN1B, ITK, TGFB1, MAPK1, DYNC1LI1, MAPKAPK3, JAK2, XYLT1, PRKAA1, SH2B3, RSF1, DYNC1H1, WNT16, AKT3, PRKACB, SIK2, ELL3,
OPTN, TACR1, SPINT1, MAPK6, PRKCD, ENO2, GRK2, VHL, SOCS5, STRADB, NOTCH2, RAB5A, MAPK4, RASGRF1, RAC1, TRAF3, RPE, STXBP1, NR1H2, TTBK2, PIK3R1, TBK1, ATP2B1, KPNA1, MAP3K20,
UBE2B, CAB39, SLMAP, ALS2, FGFR1, GPR65, MAPK10, NEK7, RAB3GAP1, DNMBP, TBPL1, PSMD3, YWHAQ, HRAS, DYRK4, MED1, OPA1, CDK11B, XPO1, PIM2, GSK3B, RIOK1, ALDOA, CDK6, SIRT1,
IQGAP1, ARHGAP6, PPP1R2, ACTN4, GTF2A2, SIPA1L1, NEDD4L, MAP2K3, GABPA, SDC4, PTPRU, MARK2, SYNJ1, HSPA2, ATM, PKD2, ATP5MC3, MAP3K5, TRIB1, ARL6, PEBP1, PLK3, ADIPOQ, TAF13, INPPL1,
AURKB, MYO1E, CD164, TIE1, MAP2K1, TXNL4A, RAB10, MORF4L2, IRAK2, CCNO, BECN1, MAP3K13, RBBP4, BLOC1S4, PPP1CB, SCRIB, MAP4K1, AKT2, PTPN1, RAB29, SIN3A, KRAS, SEPTIN2, BANP, PRKCZ,
BMPR2, GRB2, CAMK2B, AP1M2, MAPK13, MAEA, YWHAG, NLGN1, PSMD10, STK3, RAN, PPP1R12B, BCL2L1, BMPR1A, ARNT, STAT5B, IRS2, CDK13, TUBA4A, TAF9, BLOC1S6, TUBB2B, WASL, ERN1, UHRF2,
BLOC1S2, GBF1, CCNT2, HCLS1, ITGA4, NR4A3, SFPQ, RIC8A, MASTL, TTK, GNB1, BBS2, DDX3X, POLR2K, PRKAR2A, SMAD3, RPS6KA1, PTK2B, PAK3, THRA, PRKCA, CYSLTR1, ABL2, MAFG, CUL5,
PSKH1, GTF2F2, CDK5R1, RRAS2, ICMT, GCLM, YAP1, PLEKHA2, STK17B, CDK11A, RALGAPA2, MMP14, FLT1, RALBP1, ATP1A1, CHRNA7, CAV1, CCNY, SPEG, COPB1, HDAC3, ADORA2B, BLOC1S1, CLTC, PKN3,
LMCD1, CCND3, GATA2, MARK1, MYC, MYL1, RPS6KA4, WNK3, PTP4A1, GNAI2, MRAS, NEK4, CHEK1, CSTB, ERBB4, ROCK2, PKMYT1, PDPK2P, HIKESHI, ARRB1, NEFM, RPL27A, TAOK3, AURKC, RHOT1,
PDGFRB, PTPRE, NR4A1, GOLGA5, FADD, HTT, MAPK8, MAPK12, HGS, HAP1, FKBP4, KCNMB2, TAF1, SGK2, GRB10, SNAP29, EGFR, GNA13, TRIB3, BIRC5, CSNK1D, CCNA1, CCNF, PTPRR, WAS,
STK4, LRPPRC, TRAPPC4, IDE, CDKN1A, ABHD5, MAP4K2, RAB27A, PRKCE, CAMKK1, RIOK3, SYNJ2, BCL6, SEH1L, CEP120, ELL, RHOA, COPA, TBCE, ITCH, CDK7, TNFRSF1A, CASP3, MAPK8IP3, CSNK1G2,
FOSL1, PRKRA, BRCA1, PPHLN1, BHLHA15, PRKACG, ADAMDEC1, KIF2A, BUB3, PRKCG, RHOT2, ITSN1, ZFYVE9, ELOB, CCNG1, RORA, BCAR1, NUAK1, PRKAR2B, GRIN2B, EPHA3, MARK4, PPL, EIF2AK1, WIPF1,
SCYL3, SFN, SOCS3, SPAST, ATP1B1, SOCS1, SERPINE2, RAD51, HPS3, FGFR2, RIPK1, THBS1, POLR2D, LAMTOR2, BRAF, NMT1, GDI2, GPR143, PPP1R15B, NDE1, CREB1, ERCC6, KIT, GTF2E2, DCLK1,
STXBP3, USP39, MAST3, PDPK1, TGFBI, NUAK2, CDH13, HS6ST1, NME2, ACAP1, MAP3K19, ATP6V1B2, GRK4, SART1, TAPT1, MKKS, FERMT3, ANXA2, UBR2, RRAGC, AVP, CDK8, FUT8, RP2, NTRK1,
RBBP5, COPS5, PSMD1, CABLES2, CHRNB4, ROCK1, USP14, PRKCQ, DUSP16, NEK9, RAB2A, TIAM1, PRKX, ARPC5, HR, CDK5R2, VPS33A, ROR2, ACTC1, XAB2, MAPRE3, KCND2, BLOC1S3, RPS6KA3, PKIG,
SIPA1, APP, SMURF1, CCND1, STK26, PPARA, TCEA2, EPAS1, STAT3, PLK1, VPS4B, CAMK2G, PTGES3, PRKCB, GTF2H4, GFPT1, CDK3, AKIRIN2, SPDL1, STMN3, CD2AP, APC, CSNK1G3, PPP2CA, SMARCC1,
GNA11, CTNNBIP1, STK38, CSNK1A1L, JAK1, TCTN1, YES1, PDGFRA, PLPP3, ADM, GIT1, TEK, ADRM1, CDKL4, WNK1, PRDM1, RBM15, MAP3K21, EPHB3, DYRK3, ATP7A, SH2D3A, ARHGDIG, CANX, PRKG2,
TAF4, SPP1, PPM1G, PLEKHM2, GTF2H1, IL6ST, PIK3CA, ACVR1, PRKCH, PPP5C, UBE2L3, NUSAP1, ZW10, ASIP, SUPT4H1, UBE3A, CDK5, ELOA, STK38L, TARS1, EPHA2, LATS2, FKBP1A, PLIN3, PSMD2,
AGAP5, MAP3K8, PRKACA, ELL2, HDAC2, ANXA1, CTSV, MYOD1, PRP4K, ARAP1, GCHFR, NSDHL, OGA, FHL2, NPR1, ULK1, NPR2, MAPK14, SYDE2, MBD3, PIM3, SOD1, CDH2, BLZF1, RARB,
CDC42, WDR83, PSKH2, ILK, TLR2, PCSK1, VASP, RARG, NDEL1, CCL2, PRKCI, TRIO, SPHK1, JAK3, LYN, HIPK1, FGFR3, EPHA7, NRBP2, NOTCH4, BBS5, SHROOM2, SGK1, TSC1, TCP1,
STK40, OVOL2, PKIA, ARF4, TUBB6, SGSM3, ARCN1, GRK5, KSR2, ATL2, MUL1, ELAVL1, SH2B2, UGCG, RAD21, CTNNB1, NR4A2, NEK6, IGF1R, CHUK, SHB, CSNK1E, CBLL1, TSC2, EDNRB,
VRK2, ACTA2, DUSP10, CEBPA, TCEA3, IL1B, NPTN, INHBA, NRAS, TAF4B, CRKL, PEX13, TCEA1, PAK4, NR1H3, DMPK, RYK, SEPTIN11, PPP1R2B, ECT2, RCHY1, POLR2B, COG4, GLRA1, SYNE1,
TNFAIP1, RPS6KC1, ARHGDIA, CSNK2A1, CDK9, RNF4, SRPK1, SCYL2, LGALS1, SMC3, AGAP1, STAT1, BDKRB2, RAP2B, MYO6, ERRFI1, PRKAG1, GADD45A, RND1, EIF4A3, HTR2A, WNK2, CCN1, DAB1, STK16,
HACD3, ARRB2, PTK2, MAPRE1, IRS1, CSTA, DDR2, NPY1R, CDKN2A, CCNC, ATP6V1D, HSP90AB1, EDN2, BIRC2, MAP3K9, POLR2E, BLVRA, GTF2H2, STRADA, TGFA, TLK2, TDG, CPNE1, VRK3, CCN2,
DYRK1A, JUNB, MTOR, YKT6, FKBP1B, SMC2, HINFP, PKN1, GIT2, MAP3K12, MAP1B, MTCH1, PDE3B, PDLIM1, CCNT1, RASA1, HSF1, EGLN1, GCH1, SHC1, ECE1, RAPGEF6, ADRB2, MAPKAPK2, PIAS1,
POLR2G, THY1, PTPN2, CASP8, KAZN, CDKL1, PSMD11, ASAP1, MAPK3, PTGS1, EXTL3, DNAJA1, NEFL, PDGFRL, TJP1, G3BP2, MYH7, ARFGAP2, PLCD3, ADRA2B, ERBB2, PNCK, DDR1, TBC1D22B, CKS1B,
STX5, CASP9, MYL6, MKNK1, SOD2, TRAF6, MSH6, TAF5, FYN, CACNA1G, NCK2, POLR2J, L1CAM, ARHGEF2, BIRC3, VCAM1, MAP4K3, COG1, NBR1, CITED2, NEDD4, TAF6, PIK3R3, WNK4, RAB35,
MYH9, STK25, FIG4, NFE2L2, CRK, DUSP6, PHKG2, YWHAZ, SOX2, SHC3, UBE2A, PROK2, PAK5, IRAG2, SRC, ITPR3, BRSK2, UQCRFS1, MINK1, SKIL, MYO9B, HEXIM1, TPI1, BMPR1B, CCL11,
CHRNA4, LIMK1, SUMO1, RAC2, DGKZ, EZR, LATS1, FGR, ATP8B1, PTPA, PDE5A, INPP5D, NUCLEOLIN, RND3, TGFBR2, SRMS, LRRK1, SKAP2, CSNK1G1, DAPK2, RAD23B, LCK, PSEN1, HDAC4, VAV3,
ERN2, ABI1, RAP1B, DDX5, CLK3, SGK3, CELSR2, YWHAE, TAB2, CCL26, VCPIP1, STAT5A, DAPK3, LIG4, RTKN, LAMC2, STK17A, SYDE1, SCEL, GNB3, TYRP1, CSK, HIPK3, PTGS2, CCND2,
SRPK2, NF2, LMTK2, RAB24, KNG1, SIK1, TESK2, YWHAB, TUBB4B, RNF14, PTEN, DLG1, GNAO1, ANXA7, LIMK2, CUL2, APBA1, CDK12, PINX1, NEK5, MAST2, HHEX, PLOD1, HNF4A, GOLGB1,
MYH10, SDCBP, ARHGAP27, GTF2B, ARFGAP1, SMAP2, PINK1, NEK11, ARFGAP3, KDR, ULK2, VCAN, GTPBP4, ITGA6, CD47, LIF, PPP2R1A, RPS6KA2, HBEGF, DGUOK, MAP2K7, MAP3K11, TPM3, KIF18A, CTNNA1,
RXRA, RAB11A, KIFC3, TNIK, PML, PPP1R12A, CDK17, PTK6, MAP4K5, PPARD, CCNK, MIB1, GLRB, AR, TGFBR1, DUSP9, ATP5F1A, GAB2, PFKL, PRKD1, TUBA1C, LNX1, P2RX1, PIN1, PRDX3,
CDK1, FOS, MARK3, CFTR, SPRED1, ELK1, AURKA, FOXM1, CDC23, EPHA4, SNX6, PEX2, ARHGEF12, PPP2R5C, GTF2A1, CD81, ARL1, PLK4, VCL, KIF5B, COG2, PARVA, MYO7A, OLA1, NEK1,
TAOK1, FRS2, ACVR1B, PTPN3, TERF1, LAMB2, PA2G4, HERPUD1, VAV1, HNRNPA0, SHH, TAOK2, EN1, B4GALNT2, DCP1A, RRM2, SERPINE1, EPHB2, TUBA1A, RAB14, ARF1, GTF2E1, DLG3, MADD, COPG1,
WEE1, IKBKB, HPS5, MACF1, RPS6KA5, CAMK2A, ATP2A2, MNAT1, NUMB, POLR2H, EDN1, BCL10, BRAP, SUMO2, IRAK1, AATF, CKAP5, BMX, NEK10, CERT1, RIN2, FBXW8, CDH1, GRK6, RRM1,
MAFF, CALR, PBRM1, STK11, NEK2, RIPK2, SUN2, NR2C2, UCHL1, MAPK9, PCBD1, NCOR2, RBBP7, MAST4, COL1A1, BIRC6, DCUN1D3, STRN, TBP, CDX4, RPA1, RPS6, SIK3, DYRK1B, PSMD4,
EPB41L5, HSPA8, NCAM1, COPZ1, CAPZA1, EIF2S1, RPS6KA6, KIF3B, TRIB2, GCC2, EIF2AK3, IRAK3, GABARAPL2, RBPJ, PLK2, PMEL, HDAC1, CAMTA2, CDK4, ROR1, MAPK11, PAK1, MYLK2, RALGAPB, ARPC2,
PTPRA, DICER1, TERF2, GLI3, ABL1, TAF11, EDNRA, ARAF, CLK1, CDK20, MATK, SLC25A36, CDK14, PRKG1, VAV2, PARD3, CDC27, SMAD7, BBS7, SP1, POLR2A, ZNF277, SOCS2, MAP3K2, CDK10,
VPS33B, MYL6B, NEK8, NCK1, MAP1S, CSNK2A2, KALRN, FXYD5, CAMK1, STK32C, CREBBP, CPNE4, WASF2, BARD1, BCL2, CCNA2, ARHGDIB, SLK, BUB1, HOOK3, CCNH, PTPRG, ATF1, MAP2K6, TMED10,
SMARCA4, DYNLT1, PBK, GOPC, NCF1B, TAF12, CAPN1, SP3, CASP7, SNAP23, RIOK2, FEM1B, CCNE1, TP53, MITF, YWHAH, SPTAN1, LSP1, GTF2H3, SKA3, PEBP4, STUB1, ACVR2A, ADAM9, MAP2K4,
MMS19, PSMC3, POC5, CDC42BPB, SKI, NIM1K, PLEK, STK39, CAMK2D, PIM1, BBS4, RPS6KB2, PKN2, NR0B1, NTRK3, MAP3K10, ATP6V1C1, CFLAR, PKM, HOMER1, DYNLL1, PDCD10, GNAQ, TPD52L1, PLS3,
FSTL3, GUCY2C, PRKAA2, ADAM22, HPRT1, SUPT5H, TSG101, MAP2K5, OXSR1, MDM2, SEPTIN7, PAK6, UQCRH, FBXW7, EPS8, NCOA6, BTK, HSP90AA1, RARA, CSNK1A1, ATP2C1, POLR2C, RBM33, SF3A1, PHKG1,
WIPI1, NBN, CAPZB, MAP3K3, HIPK2, AP3D1, CDC42BPG, PTPN11, CAMKK2, CUL1, DYNC1I1, ACVR1C, PSMD12, SEC23A, RPS3, HNRNPD, SYK, PIK3CB, BSG, CIT, HSPD1, KIFAP3, PRKD2, AMFR, EPHB1,
PLEKHA7, MAP2K2, COPB2, TUBB, FER, TBCK, DOCK2, RALA, FAF1, ACVRL1, SQSTM1, EIF2AK2, AMHR2, PTPRJ, BUB1B, DUSP1, TRIM28, CTR9, GLRX3, KIF23, AKT1, NR2F2, KLC2, LAMTOR3, CEBPB,
TAF10, ABTB2, NRBP1, PEX1, ACAP2, ITGB8, UXT, THOC2, TPM1, APAF1, MAST1, DPP4, KCNB2, MAP4K4, G3BP1, CASP8AP2, EPHB6, MAPK15, NF1, ACLY, ASPM, RELA, STK24, LRRK2, CXCR4,
CHMP1A, DCLK2, SEPTIN9, PAFAH1B1, HDAC6, NUDC, MIA3, CFL1, CHRM3, EDN3, CLK4, TP53BP2, CCNG2, CSNK2B, CCL24, ATG5, PRKD3, CAMK1D, NEK3, COPS3, FLNA, EOMES, RPS19, GNAI3, GRIN1,
HCK, HSPA5, RALB, MAP3K4, NOTCH1, CD74, CX3CL1, DLAT, SPRED2, SOS1, MAP3K7, DYRK2, F2R, PLG, MYO5A, IL10, MAP3K6, ETV1, ARIH2, PDGFB, DNAJB6, INSR, WEE2, VCP, POLR2F,
MKNK2, PRKAB1, IKBKE, MLPH, ATP1A2, SMAP1, POLR2I, UPP1, BLOC1S5, GNB4, PODXL, SHC2, GNB2, SNCA, ERBB3, KIF4A, BAIAP2L1, ALDOC, CDK2, ACTR3, ERCC3, FRK, PRKAR1A, PARD6B, CHEK2,
RAP1A, MAP3K1, GRSF1, NUFIP1, RTN4, RET, PKDCC, TUBA1B, ESR1, NPM1, HMGB1, DBH, HBP1, IHH, PPP2CB, PLAU, CILK1, TERT, MSN, TNF, ACTB, FES, TNK2, SRF, PDLIM5,
CCNB2, PRKAR1B, MFN2, ESR2, KCNH2, COPE, ERCC2, DAPK1, CCNB1, PXN, XRCC6, CUL3, PDSS2, PSMC4, ARHGEF6, HSPA4, KSR1, UBE2D1, UHMK1, PDSS1, SEC23IP, GORASP1, MLH1, KHDRBS1, CKS2,
BTRC, OBSCN, PAK2
